Organism: Homo sapiens
Source: Harmonizome dataset CCLE Cell Line Gene Mutation Profiles
Set type: cell line
Association: gene-cell line associations by mutation of gene in cell line
Measurement: gene mutation by hybrid capture sequencing

Genes (98):
ACACB ADAM17 ADAM28 AKAP12 AKAP9 ARHGEF10 ASPH BAG4 BCR BMP4 BRAF CACNB2 CDK11B CDK17 CEP43 CHD1 CLTCL1 CSMD3 CTBP2 CTNNB1 DNAH8 DYRK1A EDN1 EPHA6 EPHB4
EPHB6 ETV1 FGFR3 FIP1L1 FN1 FOXP1 FUS GNAS GRIA3 GUCY2C HDAC4 HGF HIF1A HNF1A HSP90AA1 ILK ING1 INHBA ITIH6 ITPR2 KAT6A KLK7 MAF MAML2 MAML3
MAP3K1 MAP3K14 MAP3K5 MAPK15 MEN1 MLLT6 MYH1 MYO3A NCAM1 NCOA3 NEK3 NLRP1 NOS3 NPM1 NR1H2 PAK3 PDE4DIP PDGFRA PEAK1 PIK3C2G PIP4K2A PKHD1 PRKD1 PRKDC PXDN
RAD50 RASGRF2 RECQL4 ROBO1 RPS6KB1 RPS6KL1 RPTOR RUNX2 SMURF2 STK25 STK31 TACC3 TAOK2 TEC TIAM1 TMEM123 TNIK TRIM33 TRPS1 TTN TXK VEGFC VRK2

Set: SKMEL1
